# TG(20:3(5Z,8Z,11Z)/22:2(13Z,16Z)/20:4(8Z,11Z,14Z,17Z))

Organism: Homo sapiens
Source: Harmonizome dataset HMDB Metabolites of Enzymes
Set type: metabolite
Association: protein-metabolite associations by manual literature curation
Measurement: association by literature curation

Genes (34):
APOA1, APOA4, APOA5, APOB, APOC3, APOE, CD36, CEL, CES1, CETP, CPT1A, CPT1B, CPT2, DGAT1, DGAT2, LIPA, LIPC, LIPE, LIPF, LIPG, LPL, MGLL, MOGAT1, MOGAT2, MOGAT3,
MTTP, P4HB, PLB1, PNLIP, PNLIPRP1, PNLIPRP2, PNPLA3, PNPLA4, SLC27A1

Link: http://www.hmdb.ca/metabolites/HMDB51242
